Relations of Homo sapiens SRL in curated interaction databases, through Pathway Commons

SRL interacts with KCNIP3 (IntAct/BioGRID) [PMID 32296183]; PPIB (IntAct/BioGRID) [PMID 30021884]; PPP1CA (IntAct) [PMID 25593058]; SGTA (IntAct/BioGRID) [PMID 32296183]; VSNL1 (IntAct/BioGRID) [PMID 32296183].